Organism: Arabidopsis thaliana
Source: Gene Ontology annotations
Aspect: biological process
Evidence codes: IPI physical interaction

Genes annotated directly (1):
- RAD54 (DNA repair/recombination protein): involved in, IPI with UniProtKB:P36279 PMID:22171001; IPI with UniProtKB:Q9YPS2 PMID:22171001

Further genes annotated to more specific terms (17):
- AT1G80280 (alpha/beta-Hydrolases superfamily protein)
- CRL (crumpled leaf)
- ERMO2 (Sec23/Sec24 protein transport family protein)
- IMPA-4 (importin alpha isoform 4)
- MPI7 (CAMV movement protein interacting protein 7)
- NSI (nuclear shuttle interacting)
- OBE1 (potyvirus VPg interacting protein (DUF1423))
- OBE2 (potyvirus VPg interacting protein (DUF1423))
- PDLP1 (plasmodesmata-located protein 1)
- PDLP2 (plasmodesmata-located protein 2)
- PDLP3 (plasmodesmata-located protein 3)
- PDLP4 (plasmodesmata-located protein 4)
- PLE (Microtubule associated protein (MAP65/ASE1) family protein)
- RH8 (RNAhelicase-like 8)
- RTM1 (Mannose-binding lectin superfamily protein)
- RTM2 (HSP20-like chaperones superfamily protein)
- SYTA (synaptotagmin A)

GO term: biological process involved in interaction with host
An interaction between two organisms living together in more or less intimate association. The term host is used for the larger (macro) of the two members of a symbiosis; the various forms of symbiosis include parasitism, commensalism and mutualism.
Identifier: GO:0051701
Synonyms: interaction with host
Parent terms: is a biological process involved in symbiotic interaction
Child terms with annotated genes: symbiont intracellular protein transport in host (2); migration in host (13); acquisition of nutrients from host (1); symbiont-mediated perturbation of host process (1); response to host (1)
